microRNA: hsa-miR-182-5p (part 1 of 3)
Species: Homo sapiens
Database: DIANA-TarBase v9

Targets supported by Biotin-Microarrays (255):
ABI2, ABLIM1, ACER3, ADARB1, ADAT1, AGPAT2, ANXA5, APPBP2, ARHGAP28, ARHGAP32, ARL5A, ARMC6, AUNIP, AURKA, B3GALNT2, B3GALT6, BAK1, BBS9, BCKDHB, BEX4, BIVM, BRD3, BTBD10, C12orf57, C7orf25,
CABLES2, CARD19, CCDC15, CCDC28A, CDIPT, CDKN3, CEBPG, CENPU, CERCAM, CERS5, CFDP1, CHCHD4, CHCHD7, CHMP2A, CMTM3, COPS7B, COPS8, COQ10A, COQ6, CSTB, DENND4C, DHX29, DOCK11, DTX3, EARS2,
EIF4E3, ELF4, ELOF1, ERICH5, ETS1, EXOSC10, FARSA, FDX2, FEZ2, FHOD3, FIG4, FOCAD, GALNT11, GALNT4, GCLM, GLI3, GLUD1, GNPAT, GPM6B, GPS2, GSTA4, GTF2F2, GTF3A, GUCY1A1, H3-3A,
HAND1, HAUS1, HEATR5B, HEBP2, HEY1, HINFP, HMOX1, HOXC8, HOXD13, HPS3, HS3ST3A1, HYAL2, HYAL3, ICE2, IFRD1, IFT122, INO80C, INTS15, IQCK, ISY1, KCTD10, KIF18A, KIFBP, LIPT1, LRRFIP2,
LYSMD2, LZTFL1, MAL, MAP1A, MAPDA, MASTL, MELK, METTL9, MICU1, MIPEP, MIS18BP1, MLLT11, MMACHC, MORN4, MRPL14, MRPL18, MRPL30, MRPL48, MRPS16, MRPS33, MSANTD3, MSH3, MSX2, MT1X, MTHFS,
MTRF1L, NADK2, NAF1, NAP1L3, NAPB, NCAPG, NDRG3, NEDD1, NEDD4L, NKX2-5, NSA2, NTMT1, NUDT11, NUP85, ORAI1, OSTF1, OTUB1, PABIR2, PARP16, PAX6, PCMTD1, PEX14, PHB1, PIGP, PLAGL1,
POLD1, POLR1H, POLR2D, POPDC3, PPARD, PPARGC1B, PPAT, PPIC, PPP1R8, PPP3CB, PRKCQ, PRMT2IP, PRMT6, PSMB3, PTCHD1, PTP4A1, PTPDC1, PTPN13, RAVER1, RBM38, RBM45, RBMX, RCAN2, RFXAP, RGCC,
RIDA, RND3, RNF135, RPE, RPS26, RSBN1, RSC1A1, SEC61A2, SEC61G, SEH1L, SELENON, SETD9, SH3BGRL2, SH3GL2, SH3KBP1, SKA1, SLC10A7, SLC25A11, SLC25A15, SLC25A43, SLC30A9, SLC35C1, SLC6A10P, SLC9D1, SMIM8,
SMU1, SNRPB2, SNX11, SNX2, SPRYD7, SRD5A1, SRF, STX3, STXBP6, TATDN3, TCEAL9, TDRD3, THAP10, THUMPD3, TIPRL, TLK2, TMEM230, TMEM97, TOM1L1, TPD52L1, TPST2, TRAF4, TRDMT1, TRIM24, TRIT1,
TTF1, TUB, TUSC2, UBALD1, UBE2G2, UBE3D, UCP2, UPF3A, USP13, VAMP1, VAMP2, VAT1, VAV3, VPS37C, VPS72, WDR4, XK, XYLB, ZC2HC1A, ZCCHC17, ZCCHC9, ZDHHC16, ZMYM2, ZNF260, ZNF280C,
ZNF302, ZNF322, ZNF585A, ZNF613, ZNF764

Targets supported by Biotin-Microarrays, CLASH, qCLASH (1):
GPR180

Targets supported by Biotin-Microarrays, Chimeric fragments, HITS-CLIP, PAR-CLIP (1):
ASXL2

Targets supported by Biotin-Microarrays, Chimeric fragments, HITS-CLIP, PAR-CLIP, qCLASH (1):
NCAPD2

Targets supported by Biotin-Microarrays, HITS-CLIP (22):
- BAZ1A (bromodomain adjacent to zinc finger domain 1A)
- WDR19 (WD repeat domain 19)
- PSMG1 (proteasome assembly chaperone 1)
- RAB9B (RAB9B, member RAS oncogene family)
- COPG2 (coat protein complex I subunit gamma 2)
- ALDOA (aldolase, fructose-bisphosphate A)
- IMMT (inner membrane mitochondrial protein)
- DBT (dihydrolipoamide branched chain transacylase E2)
- ALDH6A1 (aldehyde dehydrogenase 6 family member A1)
- HDAC3 (histone deacetylase 3)
- PSD3 (pleckstrin and Sec7 domain containing 3)
- ATP5PO (ATP synthase peripheral stalk subunit OSCP)
- RABGAP1 (RAB GTPase activating protein 1)
- PIGA (phosphatidylinositol glycan anchor biosynthesis class A)
- RRAGA (Ras related GTP binding A)
- MAP2K4 (mitogen-activated protein kinase kinase 4)
- CBL (Cbl proto-oncogene)
- SPAG9 (sperm associated antigen 9)
- UBXN6 (UBX domain protein 6)
- RGS17 (regulator of G protein signaling 17)
- CERS6 (ceramide synthase 6)
- FZD3 (frizzled class receptor 3)

Targets supported by Biotin-Microarrays, HITS-CLIP, Immunohistochemistry, Luciferase Reporter Assay, PAR-CLIP, Western Blot, qPCR (1):
SATB2

Targets supported by Biotin-Microarrays, HITS-CLIP, Luciferase Reporter Assay (1):
- RAD17 (RAD17 checkpoint clamp loader component)

Targets supported by Biotin-Microarrays, HITS-CLIP, Luciferase Reporter Assay, PAR-CLIP (1):
ADCY6

Targets supported by Biotin-Microarrays, HITS-CLIP, Luciferase Reporter Assay, PAR-CLIP, qPCR (1):
- ATF1 (activating transcription factor 1)

Targets supported by Biotin-Microarrays, HITS-CLIP, PAR-CLIP (142):
ADRM1 AFF4 AGO1 AHCYL1 AP3M1 ARCN1 ASAP1 BMPR1A BMPR2 C6orf89 CAT CCDC117 CCNI CCNY CCSER2 CD2AP CERS2 CHMP1A CHMP1B CTDSP2 DCP2 DDAH1 DHX15 DHX33 DHX40
DNAJC21 DYRK2 EFCAB14 EIF5 EIF6 EPC1 FAM222B FBXW11 FNBP1 FOXN2 GNA13 GNL3 HNRNPAB HUWE1 HYCC2 IPO5 IPO9 KMT2C KPNA1 LARP1 LARP4B MAPKAPK2 MAPRE2 MARCKS MCM3
MED1 MED23 MORF4L2 MRPL42 MTERF3 MTFR1 NAMPT NAP1L1 NCKAP1 NFIB NOAZFP NRAS NUAK1 NUDT21 NUFIP2 NUP50 ODC1 OGFOD1 OTUD6B PCBP1 PDS5A PHAF1 PHF13 PHLPP2 PIGW
PLAGL2 PLPPR2 PPP2R2A PPP2R5E PPP4R3A PPP6R3 PRKAA1 PRMT5 PRPF8 PRR11 PRR3 PTBP3 PTPN1 PYGO2 RAB3GAP1 RAB5A RAB5B RB1CC1 RBM4B RFC5 RIMS4 RSPRY1 S100PBP SAP130 SCYL2
SEC22B SEC31A SEPHS1 SETX SHOC2 SKP1 SLC5A6 SMARCD2 SNX30 SOX11 SPOP STIP1 TBC1D9B TFAP2A TFDP1 TGIF2 TICRR TOP2A TRIM33 TSC1 TSC22D2 TUBA1A TXNRD1 UBE3C UBE4B
USP42 WARS2 WASF2 WASHC5 WNK1 YEATS2 YTHDF1 YWHAE ZBTB44 ZC3H14 ZCCHC14 ZCCHC3 ZFAND5 ZFHX3 ZNF200 ZNF280B ZNF805

Targets supported by Biotin-Microarrays, HITS-CLIP, PAR-CLIP, Western Blot (1):
FOXO3

Targets supported by Biotin-Microarrays, HITS-CLIP, PAR-CLIP, qCLASH (5):
HIF1A, AHSA1, GPI, RHOBTB3, BAG4

Targets supported by Biotin-Microarrays, HITS-CLIP, qCLASH (2):
- CENPS (centromere protein S)
- CNOT11 (CCR4-NOT transcription complex subunit 11)

Targets supported by Biotin-Microarrays, Luciferase Reporter Assay (3):
- CREB5 (cAMP responsive element binding protein 5)
- CHEK2 (checkpoint kinase 2)
- TP53BP1 (tumor protein p53 binding protein 1)

Targets supported by Biotin-Microarrays, Luciferase Reporter Assay, PAR-CLIP (2):
- CDKN1B (cyclin dependent kinase inhibitor 1B)
- CLOCK (clock circadian regulator)

Targets supported by Biotin-Microarrays, Luciferase Reporter Assay, PAR-CLIP, Western Blot (1):
- FOXO1 (forkhead box O1)

Targets supported by Biotin-Microarrays, Microarrays (2):
CDKN1A, EPB41L3

Targets supported by Biotin-Microarrays, Microarrays, PAR-CLIP (2):
MED24 ATF3

Targets supported by Biotin-Microarrays, PAR-CLIP (589):
BAG5, HEG1, SPTSSA, TBC1D13, L3MBTL2, KBTBD8, MTMR12, CETN3, RO60, UBE2E1, MED20, WASF3, PIAS2, FDFT1, ZSWIM5, PRCC, IREB2, PDXK, RNF26, EIF2AK1, GOLGA3, METTL4, RFC3, BRIX1, USP10,
INTS7, ATP5F1C, MLX, CDC42, STK35, MPHOSPH6, LAMTOR3, ATN1, CDK6, KCTD20, LNPK, ZMAT3, BRI3, TMEM201, BTRC, NXT2, MYO1B, TMEM70, TRAFD1, MTMR9, BTBD7, USP24, PRDM4, CD300LG, APIP,
VKORC1L1, ATP5IF1, KLF12, ZNF45, TAB2, EIF3L, SLC30A7, CSRNP2, RBBP5, EIF4G2, PCMTD2, ZBTB40, PPP3R1, ATP6V1B2, SUZ12, WBP11, RAB5IF, FOXN3, NFIA, OTUD4, MMGT1, BAX, ROCK2, SLC41A1, ENTPD6,
MBNL1, STOX2, TBC1D7, PROSER1, GNPDA2, MRPS7, RNASEH1, RC3H2, ZNF770, LHX2, TAB1, NKIRAS2, ABCE1, C12orf43, G3BP2, MGST1, SRRD, RNF24, DSN1, TMEM185A, SF3B2, GMFB, DUSP18, SDHD, SP2,
CHD9, DFFA, OSBPL8, PPP2CA, TCF12, RAB21, ZBTB4, GLE1, MRPL19, FBXO7, RAB31, USP21, FKBP5, LRRC8D, POLR2G, KDELR2, RUVBL1, STAT5B, THOC6, CDCA7L, PSMB5, GNA11, RTL8A, OSBP, SMARCB1,
MACROH2A1, RPAP2, FBXO8, ASXL1, PARN, PCBP2, GADD45A, EIF4B, RNF122, GATAD2B, DCAF12, FGFR1OP2, AUTS2, ABHD12, MIER1, SH3RF1, EFR3A, C1orf198, MKRN1, CIPC, LDHA, ACACA, TAPBP, B4GALT5, VCPIP1,
PEX11B, FAM120A, CAPZB, KRIT1, SETD2, SERF2, GOLPH3, ZNF211, LRP8, G6PD, RB1, CWC25, LIN28B, MAPK7, ARMC1, PHF5A, TEX261, SSBP3, ISG20L2, CCDC97, TGFBRAP1, PIAS1, CNTNAP2, SAMD4B, LCOR,
AFF1, CMTR2, MAP3K1, TJP1, AFTPH, LRRC61, UTP25, ABT1, CEP55, DCAF7, ANXA7, TRIAP1, KLHL12, HELZ, MAZ, RMDN3, SKA3, PPRC1, STAT3, NET1, EIF4EBP2, BABAM1, GSTO1, COPS5, ST6GALNAC6,
CSNK2A1, UST, STAMBPL1, MIEF1, ATMIN, BCAP29, RARA, TMEFF2, SNRNP48, ATG101, DDHD2, DUSP5, ZMYM3, EPS15, ERCC3, DCLRE1A, SP1, CDKN2AIP, PPARG, UBA1, ZNF395, TSLIG2, RDH10, NAA60, BRF2,
DCP1A, GNL3L, GOT1, STX5, DKC1, MAML1, SLC35F2, CYB5B, DDIAS, CARD8, TBCB, NDFIP2, VEZF1, XPO4, DNAJB1, FBXO28, APTX, TAOK1, SNU13, YBX1, WDR45B, CYFIP2, FNTB, KPNA6, ADNP,
MRPL55, PATL1, NRBP1, KIF3B, ADAR, TTPAL, ARPC4, PCBP4, PDIK1L, BCL2L13, HCFC1, PIP5K1A, RAB6A, FYN, MTX3, ACTR1A, TOB1, RESF1, RYBP, COBLL1, ZCCHC8, PRKAR1A, RTL6, NUP214, YOD1,
MAFG, DCPH1, ENAH, TAGLN2, LTN1, ZDHHC18, MFHAS1, LIMS1, KMT5A, CYB5R4, DNAJC9, BMP2, MEX3C, CWC27, PIAS3, R3HDM1, ZSWIM1, HMGA1, TUBG1, RAB2B, NSD1, PSME1, CTNNBL1, NETO2, NHP2,
FUT8, IRAK1, COPRS, BARD1, ADIPOR1, EXOC2, DCAKD, TIMM21, COQ9, RNF138, MTF1, SRSF4, ZNF275, KARS1, SSX2IP, MTPN, TRMT61A, KANSL1, UBE2G1, UBIAD1, UBL4A, PAK2, UBE2C, RAB5C, BCORL1,
C6orf62, GABPA, SCAMP5, MRPL3, NSFL1C, ST13, TNRC6A, CDC42SE2, CILK1, HIPK2, EIF2B2, PTK7, WDR37, USO1, BCL2L1, LEPROTL1, MTMR4, ZMYM4, TMEM38B, KIF1B, AP5M1, ENTPD7, PHF21A, ZNF264, OXSR1,
ROGDI, LARP6, SHISA5, PRPF18, MCFD2, NPLOC4, ATP11B, BRD10, WDR82, TSC2, GMEB1, GIT1, GNAI2, SCOC, IRS4, DCTN5, ZYG11B, SGO1, ARHGDIA, AMMECR1, RNF123, SPATA2, NFATC3, GID4, SDC4,
TBC1D14, POLR2C, KLHL8, PSME3, TNPO1, SAP30BP, ZCCHC24, C5orf24, KDM4A, OSBPL3, RNF216, GPATCH2, RPL7L1, TRMT10A, FOXM1, RAD51AP1, CSK, NUP35, DPCD, APH1A, ZMIZ1, HNRNPA0, MSN, POLR2A, MCM7,
SRGAP2, MFN2, EXOSC9, CAPNS1, OCIAD1, ACLY, USP34, BLCAP, CCNK, OAT, LYRM2, SRGAP1, PRDX6, EI24, MCM5, PNRC2, ERRFI1, TBP, ZNF689, IFT74, ZNF615, KIAA0930, FBXO5, CCNQ, SGPL1,
RNF38, WAC, ARFIP1, CUX1, CDK7, CTDNEP1, HOXB8, PDCD6IP, NCOA4, PDCL, LMO4, CRTC2, SUGP2, ADORA2B, KATNAL1, PRICKLE1, GATD1, AKAP13, SMG7, NFXL1, THOC3, ANAPC1, STX2, DCAF16, PCDH7,
GPBP1L1, HIVEP1, AP1G1, ZNRF3, TRAK2, GOT2, CSNK2A3, ATP5PD, PHACTR4, DCAF6, POP4, PPME1, STK40, WARS1, IP6K1, PDPK1, DICER1, AP3D1, GNPNAT1, ZFP91, AGTPBP1, AGPAT1, TNFRSF21, ATXN2, KIFC1,
CPSF2, H1-0, KXD1, TUBA1C, UBE2H, COPS7A, SLC50A1, CENPN, PHKB, AZIN1, SRM, LPP, FERRY3, THAP1, NME1, FNBP4, DAB2, SLC36A1, DESI2, C6orf136, SH3BGRL, RAP1GDS1, ATG3, ALMS1, ATG5,
TRMT5, AP3S1, NBN, TFDP2, CDR2, CLDND1, NCOA3, RMC1, PLEKHM1, TRAM2, MCRS1, SYNJ1, NFYC, TMUB1, RNF10, MRPS15, ABRAXAS2, YWHAZ, DUSP22, SNRNP40, AP1B1, TIPARP, NUP188, AP2M1, SFMBT1,
CBR4, STAMBP, TNPO3, SLC25A44, ANKFY1, STX6, DYRK1A, PLEKHA1, RBM15B, TMEM184B, RBBP8, DPP9, IFT38, AIRIM, EIF2AK2, KAT6A, SKP2, KLHL18, CUL2, ELK1, GOLGA5, XPO6, SLC6A8, ZNF142, RERE,
GABPB2, NECAP1, MTUS1, PLEKHB2, ATXN7L3, SLC44A1, ZNF621, SLC35H1, SNTB2, MKLN1, ARF3, CDCA5, CNOT3, GGA2, SCAF11, BACH2, KLHL42, DPP8, MIDEAS, HERC4, CSNK1E, SLC25A46, TRIM5, DNMT3B, SLC35F1,
ZNF562, KCNG3, RDX, DDB1, DTNBP1, MLF2, TMEM14C, CHAMP1, ATF4, FBXO34, PHACTR2, BBX, GATAD2A, FBXL2

Targets supported by Biotin-Microarrays, PAR-CLIP, qCLASH (19):
UGCG, ELOVL6, SMARCD1, TXN, RBM15, PA2G4, FKBP1A, TULP4, TRIM28, PTPN12, SET, JAZF1, WASL, RNF115, LPCAT3, MYCBP2, TM9SF3, SECISBP2, DDX50

Targets supported by Biotin-Microarrays, Western Blot (1):
BRCA1

Targets supported by Biotin-Microarrays, qCLASH (6):
ACTR3, ANGEL2, DIAPH2, FBXO3, FOXQ1, SNX6

Targets supported by CLASH, HITS-CLIP, PAR-CLIP, qCLASH (2):
TUBA1B, ZFP36

Targets supported by CLASH, PAR-CLIP (5):
- TMEM184C (transmembrane protein 184C)
- UBP1 (upstream binding protein 1)
- EIF2S3 (eukaryotic translation initiation factor 2 subunit gamma)
- RBM12 (RNA binding motif protein 12)
- C1orf174 (chromosome 1 open reading frame 174)

Targets supported by Chimeric fragments (2):
RPP30 SLFN11

Targets supported by Chimeric fragments, HITS-CLIP, PAR-CLIP (8):
- ADRA2C (adrenoceptor alpha 2C)
- POLR1F (RNA polymerase I subunit F)
- ATP1A1 (ATPase Na+/K+ transporting subunit alpha 1)
- APBA2 (amyloid beta precursor protein binding family A member 2)
- IGF1R (insulin like growth factor 1 receptor)
- GAS2L3 (growth arrest specific 2 like 3)
- ELL (elongation factor for RNA polymerase II)
- BHLHE40 (basic helix-loop-helix family member e40)

Targets supported by Chimeric fragments, HITS-CLIP, PAR-CLIP, qCLASH (2):
NFE2L1 SHMT2

Targets supported by Chimeric fragments, PAR-CLIP (11):
- ACTR2 (actin related protein 2)
- AKAP10 (A-kinase anchoring protein 10)
- CCNG1 (cyclin G1)
- E2F5 (E2F transcription factor 5)
- LAPTM4B (lysosomal protein transmembrane 4 beta)
- MOB4 (MOB family member 4, phocein)
- MYLIP (myosin regulatory light chain interacting protein)
- SOX4 (SRY-box transcription factor 4)
- TPM3 (tropomyosin 3)
- ZIC5 (Zic family zinc finger 5)
- ZNF644 (zinc finger protein 644)

Targets supported by HITS-CLIP (272):
NYNRIN, GSPT2, TAF4, NOS1AP, SLC2A8, HEATR6, LANCL2, DNAJC2, MBLAC2, EZH2, TMEM150A, SLC38A4, PRKD3, ADAMTS9, ITCH, CEBPA, ANKHD1, ENSG00000255872, GPR135, WRN, PKP1, EME2, ERI3, RBM5, LONRF2,
ENSG00000276418, NT5DC3, ATL1, PTPRM, DAAM1, PBX2, FCF1, GSS, PRDM8, CDADC1, ENSG00000273259, DMD, EGR3, TSPAN9, FAT3, VWDE, EOMES, BLOC1S5-TXNDC5, TM9SF1, SEZ6L2, ABL2, PITRM1, FASTKD3, RBM14, SLITRK4,
SMIM19, GREM1, UBE2Q2, SLC7A2, DCX, DACT1, ASCC1, CREB3L1, ARL4D, NIFK, PSMC6, CMYA5, ETFA, CEP170, SVIL, DCP1B, FANCI, TSN, PPIP5K2, SETBP1, ENSG00000289720, FLRT2, TERF1, DIXDC1, SF3A3,
MDH1, OLA1, NLGN4Y, KDM1A, MAP3K4, SLC22A15, RASA1, ANGPTL1, SOS2, ENSG00000241489, TAS2R19, IDS, GRM3, TXNDC17, GRAMD2B, MKRN2, KIF1A, MGST2, GBF1, SRSF11, CEP290, TBC1D9, ACTN2, USP16, SYNRG,
PREB, FAM199X, DLAT, SRP54, LIMCH1, RAPGEF5, PPHLN1, ZNRF1, TCF25, IRF2BPL, USP51, ENSG00000111780, TMX2-CTNND1, ELP6, AMN1, ACO1, YTHDF3, COL8A1, PHKA2, PFDN4, GRM5, POC1B, RGPD5, CDKN1C, RIMKLB,
SSBP2, ENSG00000249209, GRM1, MRPL13, STK31, MMP3, ENSG00000198211, WDR47, MRAS, SLF2, GABBR1, AKAP6, NLGN1, RIMKLA, KDM2B, DHTKD1, SERPINA3, FOXO3B, ENSG00000272772, HACD2, ENSG00000282034, NRAP, IVD, CDS2, RAD51D,
EFNA5, ABI3BP, DOK4, CDT1, MYOM1, VPS13A, SEC24B, ENSG00000267228, CTNNA3, CTSB, ENSG00000285897, TRMT13, HDHD2, NCALD, IGSF3, RIPK2, BDNF, EPB41L2, GRID2IP, ALAD, ASB7, CACNA1E, SNAPC4, TTN, ELAVL2,
ELP3, COX6C, STX7, RAB3IP, CLSTN2, CALB2, ZFYVE16, MROH7-TTC4, ENSG00000285245, SGCB, COL1A1, H3C6, KIAA0513, MEF2C, NCOA7, LRRC36, APC2, FAM78A, LRFN5, KLF8, GPNMB, ENSG00000256500, SLC1A2, PDZD2, MKKS,
CBFA2T3, KCNK2, PROSER3, GLOD4, CNOT2, ENSG00000285827, SH3D19, RAB13, FOXG1, MYO5C, NEMF, PAXBP1, NACAD, ADAMTS7, B3GALT2, FAM193B, TENM1, ATG4A, ENSG00000289517, DENND2C, ENSG00000260170, EXOC1, ZEB2, ENSG00000273217, OXCT1,
DNAAF9, ADGRF5, PAIP1, MAPK8IP3, ATXN7, ELAPOR2, LAYN, GUSB, ENSG00000285641, HES5, BRD8, EXOC3, ROBO1, CAMK2G, CHD6, SCN2B, MTURN, NADSYN1, EXT1, SLC41A3, SAP30L, MPDZ, ZNF823, MTHFD1, NXN,
LIN7A, DNAJC10, PLIN2, POT1, PRKAR2B, ADPRS, PI4K2B, UBE2K, CENPS-CORT, GPR75, RIMS3, ATAD2, MYB, LCMT1, SPIDR, COL5A1, PTPRE, MN1, ATAD1, DECR1, TNFSF4, ALG8

Targets supported by HITS-CLIP, Luciferase Reporter Assay (1):
SNAI2

Targets supported by HITS-CLIP, Luciferase Reporter Assay, PAR-CLIP (3):
- BCL2 (BCL2 apoptosis regulator)
- CCND2 (cyclin D2)
- FOXF2 (forkhead box F2)

Targets supported by HITS-CLIP, Luciferase Reporter Assay, PAR-CLIP, Western Blot (3):
- RECK (reversion inducing cysteine rich protein with kazal motifs)
- PFN1 (profilin 1)
- SMAD4 (SMAD family member 4)

Targets supported by HITS-CLIP, Luciferase Reporter Assay, PAR-CLIP, Western Blot, qPCR (1):
- FLOT1 (flotillin 1)

Targets supported by HITS-CLIP, Microarrays (1):
KRT5

Targets supported by HITS-CLIP, Microarrays, PAR-CLIP (8):
L1CAM PDGFA H2AC14 NSMF CPEB2 ME1 MGLL CHERP

Targets supported by HITS-CLIP, PAR-CLIP (682):
SNAP47, AMPD2, LSS, MED15, KIAA1217, NNT, ADAM9, CNOT1, DENND5A, VCP, MAPRE1, PRRC2A, RAE1, ANK3, SP4, TNIK, SESN3, CRIM1, AAK1, RIF1, PCMT1, FOS, PRAG1, SRC, ZNF566,
TNRC6B, OTUD1, ABHD17B, DCAF15, HADHA, CCDC6, MTF2, CNBP, MMAB, USP9X, PDHX, FHIP2A, QSER1, PAN2, HBP1, EEF1D, ENSG00000254692, TOPORS, S100A16, RELA, SCN2A, PCGF3, TEX2, CDCA4, PODXL,
ATR, HIPK1, PEDS1, MARK3, ATP8A1, ATRX, TAF15, ITGAV, SBF2, MBNL2, RNGTT, EXTL2, MYO6, CLASP1, HERC1, ARID2, CALM1, CNOT6L, ABHD2, SMARCA4, KAT7, ISL1, TLN1, VAPB, RBL1,
TCF7L2, VLDLR, MGAT5, KLHL24, IVNS1ABP, KPNB1, OSBPL10, HACD3, PXN, DDX42, TACC2, CAP1, SCARB2, INSR, KDM2A, CCT5, BAZ2A, WDR33, RAI1, UBE2A, ABR, DUSP16, GXYLT1, RHOB, ZNF24,
RNF139, EIF2A, DIP2C, POGZ, ALDH18A1, RAPGEF6, SBNO1, SLTM, DAD1, DENND5B, SYMPK, TUT4, NISCH, PHF6, AMOTL2, CAMK2N1, DHX8, FASTKD2, CSNK1A1, MAGED1, SUPT4H1, RALGDS, ANKRD52, SEC14L1, TM9SF2,
POLR1B, PSMD2, CKAP5, ARRDC3, OPTN, ATG2B, PLXNA1, COL6A2, MAP4K4, SPRED2, UBA2, VHL, SKIL, IFIH1, TMEM50B, HSPA13, PICALM, ZBTB7A, UTP14A, TEAD1, THBS1, SRPK2, CTNS, RABL3, VCAN,
ANKIB1, HMGXB3, IFFO2, SATB1, CAMKK2, SYNCRIP, NR3C1, PCNX1, ARHGEF3, EFTUD2, ZBTB10, CHD2, YWHAQ, PSMD13, HAS2, MYT1L, CELF1, ALDH1A3, ANKRD12, SPIN1, DNMT1, LRRC3, ZC3H15, MYH10, TRIM39-RPP21,
PAPSS1, MLLT6, USP28, PSMD7, MAPK1IP1L, FAM168B, DPY19L4, SEC23IP, USP20, VAV2, THNSL1, CD164, PLPP1, TNC, SPTBN1, DNHD1, CAB39, ARID1A, SLC30A1, MYH9, FAM169A, RALGAPB, NUDT5, MIGA1, MIER3,
CTDSPL, TMED7, GPC1, GPR87, THRA, PDIA6, RPL35A, RLF, B3GNT2, MET, LRP12, SYDE1, SLAIN2, SPATS2L, PLK4, COPZ1, USP6NL, CAND1, OTUD5, OGT, NF1, GART, AGO3, PRKAG2, PPP2R3A,
UBR5, ATP5MC3, FNBP1L, IPO8, IRS1, BRAF, CYB561, NFAT5, FBXO45, ELK3, YWHAG, HSPA8, MMS19, TBX3, SRCAP, BRD2, NSD2, APBB2, PPP6R1, ZFAND3, OSBPL9, PIP5K1C, CORO1C, HSP90B1, UBN1,
ERAP1, PALLD, INSIG1, STRN3, ARHGAP29, ZBED4, CARMIL1, SMG1, DDX24, ZNF462, HECTD4, SHC1, ATG9A, CAMSAP2, YTHDC1, SBDS, MYBL2, SPEN, PLOD2, MTCL2, VPS13C, HMGCS1, VAC14, RBM26, SYF2,
UBE3A, RASSF8, EPAS1, PCF11, SAP18, COPA, WSB1, RSBN1L, PRKDC, WNK2, SEC24A, ELAPOR1, PRR14L, SAE1, ZNF780B, TXNL1, FAABTP, NOP2, CUL5, TMEM248, MAPK8, DDX3X, URB2, PRPF4, SH3BP5,
NMT1, PRTG, PPIL1, UBE2N, CCNB2, AKT2, ERCC6, BTG3, GNL2, CRACD, ZZEF1, DNAJA1, NR2C2, MARCHF6, DMTF1, TTC17, CDC27, ITGB8, DCTN3, EYA3, YKT6, SNX4, UBE2R2, FGD4, SRRM2,
ZW10, RAB7A, GNAQ, EPS8, ZNF692, RAB2A, KDM5C, ALDOC, FMR1, FRS2, KDM6B, ARID4A, GFPT1, ACTN4, TMED2, MYO9A, ADAM10, ZMYND11, LAMC1, TKT, WDR44, RAB10, TCTN3, BICD2, APC,
NOTCH3, TTC4, HSPH1, RMND5A, DOP1A, ZNF121, SLC17A5, RPS29, FNDC3B, NUP98, DOCK7, RBBP6, MAP4K5, TSNAX, TRIO, ADCY1, EXOSC1, SQOR, SLC5A3, INO80D, NFYA, CBX5, OLFM1, LARS1, SLC7A11,
PFKM, CAPN5, ANKRD28, MRPL22, PUM2, GPATCH8, NLGN2, CANX, F2RL1, ELP2, INTS3, AAGAB, SEC23A, FNIP1, ALB, LOC112694756, HK2, PDSS2, FASN, SMC3, NEDD9, VEZT, PCDH8, ZNF180, ARHGAP11A,
KITLG, GTF2H2, UBL7, PMPCB, LRP6, MTHFD1L, ANKRD44, COL3A1, CHD4, UTRN, PDE3A, RAC1, HSPG2, RBM39, KLF3, ACAP2, ACO2, WWTR1, ASH1L, EIF5B, POLG, CTNND1, MAP1B, NUP210, PPM1A,
VAMP3, SCAF4, E2F3, VAMP7, F2R, KRT8, YWHAH, ATP2B1, SLC61A1, KIAA0232, DISP1, WASF1, ATRN, CDK13, PAFAH1B1, DCUN1D4, CDON, EPCAM, LPGAT1, NDUFS1, HACL1, ESYT2, TP53INP2, INA, REV1,
DNM2, ESYT1, FLNB, NR2C1, NEXMIF, SH3PXD2A, FAM91A1, CENPQ, FNDC3A, H2BC12, DENR, ZC3H8, CNNM3, ATF7IP, KIF21B, CYRIB, ARFGEF2, ZZZ3, RALGPS2, DHCR24, GIT2, RPL38, FIP1L1, OGFRL1, DTL,
FEM1B, COG1, CLIC1, CLASP2, MOV10, PTPN14, EVI5, KCMF1, LARP4, ZNF609, SMARCA2, MARCHF9, AP2B1, RARG, USP33, ACTN1, FAT1, DBN1, FASTKD5, SPTSSB, HM13, MRPL16, PRLR, DUSP6, RAD23B,
PTCH1, DNAJC14, SEC24D, ARPC3, JKAMP, SLC10A3, INIP, PURA, PDS5B, ZHX2, CNOT6, MARS2, MCM2, CNOT8, ZNF236, TTI1, POP1, FSTL1, RAN, USP15, TMED10, LRRC7, ANXA1, STARD13, HIF1AN,
PSME4, PPP1R18, RANGAP1, TNS1, WDR48, TXNDC5, BTBD3, HDLBP, PIGV, ZMYND8, ANKRD17, NUMB, TBR1, DNAJC13, JADE3, GIGYF1, BLVRA, FEM1C, CLPTM1L, CAMSAP1, CASTOR2, NAA25, ACVR2B, MSH2, RHOBTB1,
KLF7, NUP160, ADSS2, HERPUD2, ADGRL1, EZH1, BRPF3, TNRC6C, HMGN4, MAP3K9, PPP1R9B, ITGA6, GPRC5A, ZSWIM6, PRKACB, MDN1, DIPK1B, PBRM1, CRYBG1, ARHGAP12, SIN3B, PPP1CC, TOP1, RNF144B, ARID4B,
CITED2, BUD23, TMEM245, RPRD2, CD59, ARHGAP5, UBAP2L, TRPS1, MDH2, CTSA, EXOC5, RTF1, RCC1, DNMT3A, PPP1R3B, LEPROT, BLTP1, MARVELD1, DYNC1LI2, ARID3B, ST7, ANXA6, LIG3, THADA, NUP205,
SNX17, LAPTM4A, GPSM1, ABCF1, CSRNP3, POU2F1, TK1, CNOT7, UCK2, RRM1, KMT2D, PBX1, TARDBP, FADS2, KDM5B, QKI, NPTX1, DSP, CEP95, NKRF, ANKRD27, FH, DIP2B, JARID2, ARF4,
MAST4, PHIP, ANKHD1-EIF4EBP3, KLHDC10, ETF1, MED13, VPS26A, ADGRA3, SP3, EP400, KTN1, PTAR1, GDE1, URB1, GATC, RCOR1, PCGF5, SF1, ZBTB20, YTHDF2, PAIP2, MED12L, WDR75, CRTC1, PTPRK,
SMG5, EIF2S2, PWWP2A, COG3, RGL1, DCAF1, TMEM131, PLK3, FLII, MMD, ZFC3H1, DST, MYO1D, COTL1, SLC26A2, PPP2R1A, NT5C2, STAG1, PLS3, METTL3, NBAS, PRDM15, PPP1R11, SLC35B4, ZFHX4,
ELAVL1, VPS33A, INPP5F, NR1D2, CRNKL1, SYNE2, PEG10

Targets supported by HITS-CLIP, PAR-CLIP, qCLASH (37):
CUL3, RPS23, SNX27, HMCN1, SLC43A2, MT-ND1, PSMD3, MAP3K3, RBMS2, PANK3, NUP43, MYC, RNF213, IQGAP1, XPR1, ARHGEF12, EPG5, VIM, TNKS, ITPR3, KMT2A, PHF3, EXOC4, SND1, GNAI3,
ZNF281, TET3, DDX21, WIPI2, SUPT16H, KDM6A, SLC4A7, EIF2AK4, LSM14A, ABCD3, RSF1, GAPDH

Targets supported by HITS-CLIP, qCLASH (6):
CDC42BPA DUSP1 ENSG00000285238 GPR158 PRKAA2 TPR

Targets supported by In Situ Hybridization, Luciferase Reporter Assay, qPCR (1):
MTSS1

Targets supported by Luciferase Reporter Assay (2):
NFKBIB, ZFAND4

Targets supported by Luciferase Reporter Assay, PAR-CLIP (3):
- SMARCD3 (SWI/SNF related BAF chromatin remodeling complex subunit D3)
- TSC22D3 (TSC22 domain family member 3)
- MITF (melanocyte inducing transcription factor)

Targets supported by Microarrays (452):
GLS2, TGM5, SKAP1, CETN1, OVGP1, SMOC1, RIPK3, APOH, SPSB4, RD3, STAC2, MT3, KRTAP5-8, TREML2, PSG3, GJB4, LBH, GAS2L2, DLL4, PON3, HPN, LY6G6C, CCL21, FGG, SPRN,
ESRRB, IL21, SIGLEC9, PRODH2, TEX28, MORN5, RBP5, TAS2R41, SYPL2, OCIAD2, SGSM1, PLIN4, PCDH12, PRSS21, CD33, ESPNL, PSORS1C2, KLK11, RASAL1, SLC30A3, ALOX15B, CYP2A7, CDH13, TREM1, TPSG1,
SMCP, POLR3E, MEDAG, GDF5, CTRB2, CD3G, APOM, GPRC5D, ALDH1L1, KRT33A, ACTL6B, ITGB1BP2, TEX22, DAPL1, CELA3B, GNG3, SIGLEC1, KCNA5, C19orf33, PRAMEF12, TBC1D29P, HVCN1, SFTPC, LYPD3, TG,
CACNA1F, AQP8, SERPINC1, KRTAP11-1, HBB, TBX21, PRB1, C4BPA, KRTAP4-2, GRAMD2A, HOXC11, PROKR2, PAGE1, HPSE2, BIN2, FAM178B, ENHO, NEUROD4, OR7A5, C6orf15, CHST4, VWA3A, PPP1R17, ITIH2, PROZ,
TTC36, KCNIP1, ECEL1, ZNF846, ARHGEF38, CIB4, CDX1, RENBP, KISS1, ASCL3, WFDC9, SFTPD, DNAAF8, TRIM69, UCN3, SYNDIG1, PRDM12, SRRM5, COX6A1, GAPDHS, GDPD2, LGALS12, CYP2J2, LILRA6, NKX6-1,
EDAR, OR5P3, PRR30, CHIT1, KIAA2012, RTL3, SH2D2A, DHRS2, HAS1, DOC2B, PTPRR, NECTIN4, SPATA4, PON1, SPINK4, CCDC60, SPRR3, ZNF491, CCDC3, ITIH3, ABCB11, KLK7, ESM1, OR8D1, TGIF2LY,
TREML1, PCDHGA9, GABRR2, FTCD, CD2, RHCG, PGBDF, C1orf105, OPCML, FAM186B, CILP, RHBG, IL16, GML, CIMIP5, ATP6V0D2, PGLYRP2, OR7C2, TEX47, IL18RAP, PROP1, HHIPL2, TMEM235, ZNF528, IL36G,
SPRR4, ERVV-1, ACKR1, KRT75, SLC17A2, IFI27, CYP46A1, FAM171A2, DNAAF1, CNR2, APOA1, NAALADL1, LINC01547, RHOD, KLF15, MAS1, FGL1, KREMEN2, RNF212B, USH1C, ATCAY, SPATA31H1, TNFRSF13C, RBP1, FAM43B,
CYP3A43, PGLYRP4, SPP2, TAAR8, HYAL1, CRMP1, ZMAT4, XIRP1, ZNF552, DEFA5, PLPP4, COL5A3, RSPH6A, IFNL2, FOXS1, EPB42, CA14, GSDMC, DEFB118, PRPH2, NMUR2, KEL, APOA2, RNF208, ZNF517,
CHP2, ANGPTL8, TMEM95, PCBP3, APLNR, DNAJB13, XAGE3, CABP4, MISP, TEC, DNAJC5G, KIF12, IGF1, IL33R, LTF, SLC22A23, SERPINA7, UCN2, CXorf65, ACTL7A, PRM3, CP, SLC5A5, PRB4, C8B,
ASB16, PPP1R14C, OR4D2, EFCC1, BHMT, CYP1A1, AQP5, LCE1E, CCL4, WFDC1, WNT7A, GGT5, C22orf15, FNDC7, OR51B6, NPM2, FMO4, KCNMB1, OR10J1, HTR1B, SPATA8, DENND1C, C6, CYP8B1, SLC22A8
